glycosphingolipid biosynthetic process
Rattus norvegicus, Gene Ontology annotations

The chemical reactions and pathways resulting in the formation of a glycosphingolipid, a compound composed of a ceramide backbone covalently linked to at least one carbohydrate moiety.

Identifier: GO:0006688
Synonyms: glycosphingolipid anabolism; glycosphingolipid biosynthesis; glycosphingolipid formation; glycosphingolipid synthesis; glycosylceramide biosynthetic process
Parent terms: is a glycosphingolipid metabolic process; is a glycolipid biosynthetic process; is a sphingolipid biosynthetic process
Child terms with annotated genes: lactosylceramide biosynthetic process (2); ganglioside biosynthetic process (14); globoside biosynthetic process (3); glucosylceramide biosynthetic process (2); galactosylceramide biosynthetic process (3)
Aspect: biological process
Evidence codes: IBA biological aspect of ancestor; IDA direct assay; IEA electronic annotation; ISO sequence orthology; ISS sequence or structural similarity; TAS traceable author statement

Genes annotated directly (12):
- St8sia5 (ST8 alpha-N-acetyl-neuraminide alpha-2,8-sialyltransferase 5): involved in, IDA PMID:1606358
- B4galt5 (beta-1,4-galactosyltransferase 5): involved in, IEA
- A4galt (alpha 1,4-galactosyltransferase): involved in, IBA
- Ugt8 (UDP glycosyltransferase 8): involved in, TAS PMID:7521399; IEA; ISO
- B4galnt1 (beta-1,4-N-acetyl-galactosaminyl transferase 1): involved in, IDA PMID:1606358
- B4galt6 (beta-1,4-galactosyltransferase 6): involved in, IDA PMID:9593693; IBA; IEA
- Kdsr (3-ketodihydrosphingosine reductase): involved in, IEA; ISO
- A3galt2 (alpha 1,3-galactosyltransferase 2): acts upstream of or within, IDA PMID:10854427; ISO | involved in, IDA PMID:10854427; IDA PMID:12626403; IBA
- Fut4 (fucosyltransferase 4): involved in, ISS; ISO
- Fut9 (fucosyltransferase 9): involved in, ISS; ISO
- St6galnac6 (ST6 N-acetylgalactosaminide alpha-2,6-sialyltransferase 6): involved in, IEA
- Sptssa (serine palmitoyltransferase, small subunit A): involved in, IEA; ISO

Genes annotated directly: involved in, ISO (6):
Cers2 Degs1 Sptlc1 Sptlc2 St6galnac5 Tm9sf2

Further genes annotated to more specific terms (14):
B3galt4 B4galt4 Fa2h Gal3st1 Plekha8 St3gal1 St3gal2 St3gal3 St6galnac3 St8sia2 St8sia3 St8sia4 St8sia6 Ugcg
